18583537
Homo sapiens, miEAA, miRBase Pubmed precursor

microRNAs (8):
hsa-mir-1908 hsa-mir-1909 hsa-mir-1910 hsa-mir-1911 hsa-mir-1912 hsa-mir-1913 hsa-mir-1914 hsa-mir-1915
